Curated Gene Ontology annotations of one organism
Evidence codes: EXP inferred from experiment; IDA direct assay; IMP mutant phenotype; IPI physical interaction; ISS sequence or structural similarity

Gram-negative-bacterium-type cell wall (cellular component, GO:0009276)
- mreC (Cell shape-determining protein MreC): located in, IDA PMID:16484180

bacterial-type flagellum basal body (cellular component, GO:0009425)
- flgB (Flagellar basal body rod protein FlgB): located in, ISS

cytoplasm (cellular component, GO:0005737)
- glnA (Glutamine synthetase): located in, ISS

membrane (cellular component, GO:0016020)
- tspO (Tryptophan-rich sensory protein): located in, IDA PMID:25635101; located in, IDA PMID:23651039; located in, EXP PMID:7673149

plasma membrane (cellular component, GO:0005886)
- pntA (NAD(P) transhydrogenase subunit alpha): located in, ISS

FAD binding (molecular function, GO:0071949)
- mcd ((2S)-methylsuccinyl-CoA dehydrogenase): enables, IDA PMID:19703103

L-iditol 2-dehydrogenase (NAD+) activity (molecular function, GO:0003939)
- polS (Sorbitol dehydrogenase): enables, IDA PMID:7551049

NAD binding (molecular function, GO:0051287)
- gapB (Glyceraldehyde-3-phosphate dehydrogenase): enables, ISS

NADP binding (molecular function, GO:0050661)
- pntA: enables, ISS

copper chaperone activity (molecular function, GO:0016531)
- ctaG (Cytochrome c oxidase assembly protein CtaG): enables, IMP PMID:10617659

cysteine desulfurase activity (molecular function, GO:0031071)
- nifS (Cysteine desulfurase): enables, ISS

flavin adenine dinucleotide binding (molecular function, GO:0050660)
- mcd: enables, IDA PMID:19703103

galactitol 2-dehydrogenase activity (molecular function, GO:0047713)
- polS: enables, IDA PMID:7551049

glutamine synthetase activity (molecular function, GO:0004356)
- glnA: enables, ISS

glyceraldehyde-3-phosphate dehydrogenase (NAD+) (phosphorylating) activity (molecular function, GO:0004365)
- gapB: enables, ISS

identical protein binding (molecular function, GO:0042802)
- tspO: enables, IPI with UniProtKB:Q9RFC8 PMID:20541505; enables, IPI with UniProtKB:Q9RFC8 PMID:25635101

magnesium ion binding (molecular function, GO:0000287)
- cbbY (Protein CbbY): enables, IDA PMID:27246049

oxidoreductase activity, acting on the CH-CH group of donors, with a flavin as acceptor (molecular function, GO:0052890)
- mcd: enables, IDA PMID:19703103

protein binding (molecular function, GO:0005515)
- ctaD (Cytochrome c oxidase subunit 1): enables, IPI with UniProtKB:Q03736 PMID:12144789; enables, IPI with UniProtKB:Q03736 PMID:17050688; enables, IPI with UniProtKB:Q03736 PMID:21205904
- cheY (Response regulatory domain-containing protein): enables, IPI with UniProtKB:Q8KLS0 PMID:19020080; enables, IPI with UniProtKB:Q8KLS0 PMID:20161720
- cheA3 (histidine kinase): enables, IPI with UniProtKB:Q53134 PMID:19020080; enables, IPI with UniProtKB:Q8KLS1 PMID:19020080; enables, IPI with UniProtKB:Q8KLS7 PMID:19020080
- cheY6 (Response regulatory domain-containing protein): enables, IPI with UniProtKB:Q8KLS0 PMID:19020080; enables, IPI with UniProtKB:Q8KLS0 PMID:20161720
- ctaC (Cytochrome c oxidase subunit 2): enables, IPI with UniProtKB:P33517 PMID:12144789; enables, IPI with UniProtKB:P33517 PMID:17050688; enables, IPI with UniProtKB:P33517 PMID:21205904

protein dimerization activity (molecular function, GO:0046983)
- pntA: enables, ISS

proton-translocating NAD(P)+ transhydrogenase activity (molecular function, GO:0008750)
- pntA: enables, IDA PMID:11751816

ribulose-bisphosphate carboxylase activity (molecular function, GO:0016984)
- cbbL (Ribulose bisphosphate carboxylase large chain): enables, EXP PMID:9882445

site-specific DNA-methyltransferase (adenine-specific) activity (molecular function, GO:0009007)
- rsrIM (Type II methyltransferase M.RsrI): enables, EXP PMID:2690017

tetrapyrrole binding (molecular function, GO:0046906)
- tspO: enables, IDA PMID:25635101; enables, IDA PMID:23651039

type II site-specific deoxyribonuclease activity (molecular function, GO:0009036)
- rsrIR (Type II restriction enzyme RsrI): enables, EXP PMID:2843805

NADPH regeneration (biological process, GO:0006740)
- pntA: involved in, IDA PMID:11751816

cellular response to oxidative stress (biological process, GO:0034599)
- pntA: involved in, IMP PMID:11751816

tetrapyrrole metabolic process (biological process, GO:0033013)
- tspO: involved in, IDA PMID:23651039

xylulose catabolic process (biological process, GO:0005998)
- cbbY: involved in, IDA PMID:27246049

Organism: Cereibacter sphaeroides
